Organism: Mus musculus
Source: miEAA, miRPathDB GO Biological process mature

microRNAs (6):
- mmu-miR-148a-3p
- mmu-miR-148b-3p
- mmu-miR-152-3p
- mmu-miR-1960
- mmu-miR-378a-3p
- mmu-miR-509-5p

microRNA set: positive regulation of natural killer cell proliferation
